# Hermansky-Pudlak syndrome 11

Organism: Drosophila melanogaster
Source: Alliance of Genome Resources disease annotations
Evidence codes: IEA electronic annotation

A Hermansky-Pudlak syndrome characterized by mild oculocutaneous albinism in association with a moderate bleeding diathesis that has material basis in homozygous mutation in the BLOC1S5 gene on chromosome 6p24.

Associated genes (1):
- Muted (muted): implicated via orthology, IEA based on BLOC1S5 (Hsa)

Identifier: DOID:0061301
Synonyms: HPS11
Parent terms: is a Hermansky-Pudlak syndrome
